autophagosome-lysosome fusion
Saccharomyces cerevisiae S288C, Gene Ontology annotations

The process in which autophagosomes, double-membraned vesicles containing cytoplasmic material, fuse with a vacuole (yeast) or lysosome (e.g. mammals and insects). In the case of yeast, inner membrane-bounded structures (autophagic bodies) appear in the vacuole. Fusion provides an acidic environment and digestive function to the interior of the autophagosome.

Identifier: GO:0061909
Synonyms: autophagosome-vacuole fusion
Parent terms: is a vesicle fusion; part of macroautophagy
Aspect: biological process
Evidence codes: IBA biological aspect of ancestor; IDA direct assay; IMP mutant phenotype

Genes annotated directly (5):
- NPL3 (mRNA-binding protein NPL3): involved in, IMP (occurs in nucleus) PMID:40698511
- VAM7 (Vam7p): involved in, IMP PMID:26774783
- SAC1 (phosphatidylinositol-3-phosphatase SAC1): acts upstream of or within, IMP PMID:32693712
- YKT6 (palmitoyltransferase YKT6): involved in, IDA PMID:33025734; IBA
- STT4 (1-phosphatidylinositol 4-kinase STT4): involved in, IMP PMID:31125705
